Compound: DCEBIO
Species: Homo sapiens
Database: DSigDB
Evidence: ChEMBL activity

Targets (2):
- CYP1A2 (cytochrome P450 family 1 subfamily A member 2): AC50 251.19 nM
- CYP3A4 (cytochrome P450 family 3 subfamily A member 4): AC50 12589.2 nM; Potency 12589.3 nM
